Organism: Homo sapiens
Source: Harmonizome dataset Achilles Cell Line Gene Essentiality Profiles
Set type: cell line
Association: gene-cell line associations by sensitivity of cell line to gene knockdown
Measurement: relative cell proliferation

Increased fitness (371):
KCNN1, POLR1F, RYBP, ADGRE2, KPNA3, WFDC12, KLK12, DEGS2, RPS6KB1, CTAGE1, TIMM8A, CES1, NUDT1, L3MBTL2, BCS1L, RAB31, RHOJ, KCTD3, ART5, RPSAP9, RPSA2, NUB1, RPS18, OTUD7A, MAP7D1,
GTF3C4, HOMEZ, FCRL5, SLC2A5, ZNF513, PTGFR, PRPSAP2, EIF4A3, TUBB4A, CST11, ACSS1, DIO2, INSM2, RPL37, PCDH15, KRTAP23-1, MRPS16, SUPT5H, LYVE1, CPSF3, SEMA3D, RERG, HGS, UBE2D1, SYT13,
GLUD2, VPS13D, DYNC1H1, PARP1, GEN1, PSEN2, MYC, PRPF8, SUPV3L1, AGPS, ZNF440, THAP12, AIPL1, ANKRD17, SFPQ, NAT10, DHPS, BTF3P11, MRPS21, POLR2G, NTAN1, PFDN1, MAP3K14, ZFP37, RPS8,
SF3A2, DDX47, CTDSP1, RNF39, NPTX2, NEK2, SIRT7, CACNA2D4, DBN1, ARHGEF4, POLR2K, GREB1, TOMM40, SELE, PSMD3, AGAP2, RPSA, NRBP1, SRD5A1, CST3, PUF60, CBX2, VARS1, H2BC13, ANXA8,
GPR143, STON1-GTF2A1L, RPP40, DEPP1, SIX6, MAPKAP1, SLC30A9, TBC1D25, SLC4A8, ACSL3, GDF11, HNF4G, LIPE, GGT3P, ADGRF5, POLR1C, SLC2A11, PLXND1, NDUFV1, ZNF620, ZNF345, EXOSC2, GPR107, LGR6, RSPO3,
VSX2, CACNA2D2, MECP2, TRRAP, POLR2I, SLU7, WNK3, WNT9B, GGT1, AIFM1, PCDHGA11, FBXW11, RPS14, PDHB, XAB2, PISD, USP9X, RPS4X, RANBP2, PCDHA4, KCNJ6, EFTUD2, SPRY4, CPSF2, IMPG2,
CCT5, IRS2, DDX21, P2RY8, POLR2F, ASL, PSMA2, FOXR1, MICAL3, F9, RPL7, OR3A3, RGN, SLC34A2, TUSC1, DDX3X, NAPSA, HADHB, UBA52, CYP2A13, DOP1A, NEDD8, CACNA1F, EIF4G1, DHRS4,
WNK1, LIMS1, PLPPR2, OR13A1, LUC7L, YEATS4, GRHL2, NACA, MTCH2, TUBG1, DDOST, SLC10A4, ERH, MED14, ATP8A2, SLC35H1, CDC40, DNAJC7, GSTP1, AP1S2, PTGER1, GNA14, LANCL1, CPSF1, NAPA,
POLL, ABCC11, LRPPRC, CDA, SHC4, ACADL, USP7, SNRPD1, HNRNPU, KCNJ4, PCDHA2, UHMK1, VPS11, SNX15, NFKBIB, TRIM49, CCL25, IMPACT, RAB11FIP3, KRR1, SEMA6D, PCDHAC1, RASA2, CST2, NAPG,
ICMT, LHX8, DNASE1L2, NPR2, RHD, HSD17B10, PSMD14, IDH1, SRSF3, PLS3, CWC22, SOX18, GTF2A1L, ATP5PD, LTBP4, PRDM12, ZC3H18, DNAJC10, PHB1, ST3GAL5, DDR2, SNAPC3, GAPDHS, SGO1, ZCCHC13,
NHLH2, CAMK1G, PSMC4, DHX29, FGFR1, TRIR, ZNF835, SLC25A20, HES4, COX7B2, MAP3K8, RAB9A, PMPCB, PPP1R7, CYB5A, SRRM2, RPS19, ANK2, LBX1, ABHD16A, COPE, ADGRD2, EIF3J, TUBB, NDUFA11,
CASP6, BTG2, MED12, TAF10, MAB21L2, SSB, THOP1, KCNJ10, ATR, UBE2D3, ZNF454, SPTAN1, RET, STX19, IMP4, MRPL38, HNRNPC, RPL5, CAPZB, MXI1, SRSF1, POLD4, ADIPOR2, KDM4A, NCOA3,
EPS8, LRCH4, RBM22, DDB1, GJC1, EPHA7, ITPR3, IL26, SLC26A9, CAMKV, EIF3E, FOSL2, TTLL4, POLR2E, SPINK2, STAT3, NCBP2, RPS12, NFX1, IL1RAP, PSMD13, DHX30, POLG2, SF3B3, RGS18,
HTR2B, UBL4A, UBE2J1, RUFY1, ELAC2, KCNB2, CHEK1, ATCAY, TEC, HDAC1, HSPD1, PIP4K2C, REEP6, LGSN, PMM1, CDO1, CFD, APBB3, WNT1, PSMB2, HIC1, ZNF479, OPA3, CD7, RNF13,
PIP5K1C, PIP5KL1, SMG6, DCT, MADD, QARS, GPR31, HDAC8, PSMC3, ABCB11, CD96, SCN1B, CD99, NUCLEOLIN, WARS1, ADGRE3, PPT2-EGFL8, LHB, IFI30, NECAB2, ZNF766

Decreased fitness (309):
ADH1B IL7 ADPRH PAN3 SLAMF1 ABCA5 APOC3 GPR160 DDX60 TMOD4 PPM1A TRIM31 WDSUB1 EDAR PRKD1 GAD2 USP32 HESX1 DDX4 GNPAT DSCAM CAPN7 IL7R ZNF236 P3H2
DRC8 CXCR1 CELF2 ADRB2 NTF3 CRELD2 DNASE2B PLCB4 HIVEP1 CHML RASGEF1C ATP10A GLP1R ARL9 TMEM126B SPOCK1 TGM5 ZNF334 FOXI1 MOB4 FRK GATAD2A CXCR3 C5 AGPAT3
GJA1 RPL22 NRDC RASA1 SORBS1 PAQR8 NID1 ZNF211 TRPM1 TULP4 RNF168 TYROBP ABCB9 PRB4 PLSCR3 PRMT6 NFATC2 CLEC4F AXIN2 FBXL2 FPR3 AHCTF1 ZNF514 CUL5 NANP
CYBA TRPC3 IRX5 C11orf24 RAC3 TNK2 DCLRE1C ULBP3 STX17 GLT8D1 MTA3 NCAPD2 ANK3 ADGRD1 RPRD1A ENAH SLC39A1 SEC24C ZNF91 CD1C HEMK1 PARP14 GIT2 CPAP CLN8
C8A MBD2 PCDHB5 CYP2D6 MAN1A2 MGAT1 RSPRY1 TUSC3 GPR141 DRG2 SET ZNF860 ACOX3 KCNA6 SLC16A12 HLA-DRB4 ARHGAP17 ZFP64 TAS2R42 DCX CYP24A1 CAPSL ZNF449 KCNH8 SLITRK4
DDX50 HASPIN ZNF681 ALG1 PON1 SYNPR OR8S1 AMPD3 GTF2I SOX6 BPGM NEK1 COMT TRHR CRYBB2 ENPP3 NSRP1 ARID3A PLD6 MYEF2 PLA2G4B SYNCRIP KCNA1 ING2 SFXN2
FAHD1 SAR1B PGM3 HOXC11 PRKX COX7A1 SHC1 NODAL MNAT1 CYP2R1 AP3S1 IDH2 PPP1R1A AKIP1 AKT3 TRIM27 COX10 CACNA1I PDCL3 RASD2 ADAR PM20D1 TRIM58 EFEMP2 PRKCE
PAQR3 ROCK1 TNP1 GDF15 KRT85 MEX3C BMP15 PDP1 TSSK3 SULT4A1 ZNF426 KIR3DX1 TSC1 CD302 USP10 GAL GLRX2 PRDM4 PPP3CA ZNRF2 TSN SLC16A6 PGM1 ZNF560 ACAT1
MAPK13 ACO1 UROD FBH1 ORM2 KLK15 GCNT2 PTH2R ALG1L1P ME2 OR2L3 QKI KIF16B NEK11 ADGRE1 TRIB3 RP1 CNTF ZNF665 ZFYVE16 TSHZ3 ZHX2 HMGCS1 SLCO2A1 HYAL1
PLK3 ITGA6 CCNB1 ZNF273 TAS2R10 MAP4K2 TMEFF2 FGG ZNF793 MMP21 DCLRE1B ZNF124 OVCA2 CCL19 AP1G1 FOXK1 ZFYVE9 ATP6V1D TWF1 ADAMTS13 TSKU MS4A6A ZNF138 RDH10 CERS5
FBXO11 SLC39A10 SYCP2L GPR78 ZFP91-CNTF CCNB1IP1 SOCS4 THADA KHDRBS1 TRPV3 SLC12A8 HCN1 UBL3 ZNF566 CLCA3P SNTB2 DSG1 GLP2R AVIL TLR4 CEACAM6 SMPDL3A MAPKAPK2 PGF GDPD5
GRB10 FBXO9 INPP5A LYRM2 OR1G1 TIPE2 PARP6 SERPINB8 ST3GAL3 RGS4 LOC650157 ZBTB26 REPIN1 ST7 MYH7 PSMA8 ARRB1 RRAGC LEPROT HPR RFC1 DHTKD1 SULT2A1 MMP26 SLC9A2
RNF7 GABRQ TSHZ2 LAPTM4A INA AADAT MYBL1 OSGEP MYO1A

Gene set: CAS1
